Organism: Homo sapiens
Source: Harmonizome dataset GeneSigDB Published Gene Signatures
Set type: PubMedID
Association: gene-PubMedID associations by PubMedID of publication reporting gene signature
Measurement: association by data aggregation

Genes (23):
FOLR1, TAX1BP3, MRPL12, SPARC, GPX3, SERPINH1, CLU, MRPS11, GRWD1, PRR13, GJB5, EBP, SOX17, TARBP2, BAG2, GATA6, F3, LRPAP1, P4HA2, PGD, H19, SRGN, AARS1

Gene set: 17286852-Table3
Study: PMID:17286852
Link: http://genesigdb.org/genesigdb/signaturedetail.jsp?signatureId=17286852-Table3
